Organism: Escherichia coli K-12 MG1655
Source: iModulonDB, dataset precise815
Method: independent component analysis of an RNA expression compendium
Expression variance explained: 1.07%

Member genes:
- ilvI (b0077): acetolactate synthase/acetohydroxybutanoate synthase, catalytic subunit [Coenzyme transport and metabolism]
- ilvH (b0078): acetolactate synthase/acetohydroxybutanoate synthase, regulatory subunit [Amino acid transport and metabolism]
- ddlA (b0381): D-alanine--D-alanine ligase A [Nucleotide transport and metabolism]
- dadA (b1189): D-amino acid dehydrogenase [Amino acid transport and metabolism]
- dadX (b1190): alanine racemase 2 [Amino acid transport and metabolism]
- ymgM (b4740): protein YmgM
- ydgI (b1605): putative arginine:ornithine antiporter [Amino acid transport and metabolism]
- dtpA (b1634): dipeptide/tripeptide:H(+) symporter DtpA [Intracellular trafficking, secretion, and vesicular transport]
- leuE (b1798): leucine exporter [Amino acid transport and metabolism]
- sdaA (b1814): L-serine deaminase I [Amino acid transport and metabolism]
- tyrP (b1907): tyrosine:H(+) symporter [Amino acid transport and metabolism]
- eco (b2209): serine protease inhibitor ecotin [Cell wall/membrane/envelope biogenesis]
- stpA (b2669): DNA-binding transcriptional repressor StpA with RNA chaperone activity [Transcription]
- alaE (b2670): L-alanine exporter [Intracellular trafficking, secretion, and vesicular transport]
- sdaC (b2796): serine:H(+) symporter SdaC [Amino acid transport and metabolism]
- sdaB (b2797): L-serine deaminase II [Amino acid transport and metabolism]
- yqeG (b2845): putative transporter YqeG [Amino acid transport and metabolism]
- livF (b3454): branched chain amino acid/phenylalanine ABC transporter ATP binding subunit LivF [Inorganic ion transport and metabolism]
- livG (b3455): branched chain amino acid/phenylalanine ABC transporter ATP binding subunit LivG [Inorganic ion transport and metabolism]
- livM (b3456): branched chain amino acid/phenylalanine ABC transporter membrane subunit LivM [Inorganic ion transport and metabolism]
- livH (b3457): branched chain amino acid/phenylalanine ABC transporter membrane subunit LivH [Amino acid transport and metabolism]
- livK (b3458): L-leucine/L-phenylalanine ABC transporter periplasmic binding protein [Amino acid transport and metabolism]
- livJ (b3460): branched chain amino acid/phenylalanine ABC transporter periplasmic binding protein [Amino acid transport and metabolism]
- dtpB (b3496): dipeptide/tripeptide:H(+) symporter DtpB [Intracellular trafficking, secretion, and vesicular transport]
- yhjE (b3523): putative transporter YhjE [Inorganic ion transport and metabolism]
- tdh (b3616): threonine dehydrogenase [Amino acid transport and metabolism]
- kbl (b3617): 2-amino-3-ketobutyrate CoA ligase [Coenzyme transport and metabolism]
- ilvC (b3774): ketol-acid reductoisomerase (NADP(+)) [Amino acid transport and metabolism]
- metE (b3829): cobalamin-independent homocysteine transmethylase [Amino acid transport and metabolism]
- yjbJ (b4045): putative stress response protein [Function unknown]
- lysU (b4129): lysine--tRNA ligase/Ap4A synthetase/Ap3A synthetase [Translation, ribosomal structure and biogenesis]
- ytfK (b4217): DUF1107 domain-containing protein YtfK [Function unknown]

iModulon: Lrp iModulon
Regulator: Lrp
Category: Amino Acid Metabolism
Overlap with the known regulon: precision 31%, recall 19%
